Organism: Homo sapiens
Source: ChEA3 tissue library, urinary
Content: genes co-expressed with the factor in samples of this tissue

Co-expressed genes (300):
WNT1, DRGX, PRR32, SLC5A7, CNTN2, GALP, P2RX3, SLC17A6, SCG2, PCDHB2, PPP1R17, TMSB4X, GNG3, TUBA1A, RP11-3L10.2, ATOH1, GAP43, MRS2, RP11-812D23.1, RP13-60P5.2, DCX, RTN1, LAMP5, RP11-467N20.6, OR5T3,
SYT4, TRAPPC13P1, STMN2, FAM181A, H3-3B, NHLH1, APLP1, GDF10, BRINP1, BTBD17, NSG2, GRXCR1, TSPAN2, PLP1, NEFL, SYNPR, NEUROG1, PCDHGB6, NEUROD4, CER1, PCDHA11, TMSB4XP2, NAP1L3, MLLT11, VN1R74P,
SS18L2P2, PCDHA2, RP11-350D17.3, ATP6V1G2, TAGLN3, CBLN2, PPIAP21, HBD, ARL2BPP1, CNN3, MAGED2, MYF6, SEPTIN7, CTD-2021K4.1, ING3, EDNRA, LIM2, ATP6V1G1, OR4A50P, RP11-510D21.2, IL17B, ATG4AP1, OR4A15, IGFBP2, ACTC1,
TMEFF2, RAMAC, ELSPBP1, ACTL6B, RPL34P29, HOXD1, PNOC, FST, ELAC1, AC009969.1, RBP1, PMEL, RP11-120I21.3, ACP1, COMMD2, PPP2R3C, MYL7, C1orf198, ADAM18, OR51E1, CRISPLD1, SLC17A8, PRDX4, FKBP1B, ACTA2,
KREMEN2, EMC4, NCAN, YAE1, MSANTD3-TMEFF1, MORF4L2, RARS2, YIPF5, LCN9, UBE2D1, HEY2, PYURF, NDN, RP11-29O6.2, IGDCC3, CRMP1, AKIRIN1, DEFA9P, HEYL, LANCL2, FAM32A, POU4F3, CBFB, RNF7, PAIP1,
CRABP1, OSTC, FNDC5, USP11, ZIC4, GDF6, SNAP25, SRP9, ASCL1, LEFTY2, HES6, HMGN1P13, CHRNB3, PLAC1, EGFL6, MAP6, EID1, DNAAF2, EIF4G2, DPH3, MAGEH1, MAGED1, OR10T1P, TSG101, CALM2,
SRSF3, RP11-432M8.14, S1PR5, RP11-467N20.11, GTF2A2, NKAIN1, CPXM1, C14orf119, RNASEH1P1, PNMA1, PDIA3, EIF1B, ARF4, HDAC2, CASP3, NCBP2AS2, ISL1, TMEM47, NCBP2, AF238380.8, ASF1A, HSBP1, ZNF195, SRP19, ZSCAN16,
SERPINE2, AP1S2, PFDN1, NEK4P3, SPARC, SKP1, YTHDF2, GFRA3, OCA2, MAP1LC3B, DKKL1, PSMA6, DYNLT1, SMARCE1, MOB4, PRL, PAK1IP1, RPL31P54, MESD, PPY, LOXL3, PUS3, PKIB, MORF4L1, OR8K2P,
ARHGAP19-SLIT1, KLRF2, TSPAN3, NDST3, RCN2, NGFR, EIF5, CCND3P2, GOLGA7, TMSB15A, ENY2, BZW1, MARCKSL1, PDCL3, DERL2, OR52K3P, PELI1, CALU, RRAGB, SEC13, GABRA5, ACTR10, C11orf58, RP11-3L10.3, TTYH1,
RP11-368N21.1, RXFP2, ATXN7L3B, EEF1E1, DNAJA1, RP11-361A23.2, MAGEL2, CADM1, MEST, CENPVL1, RP11-141O19.1, TMSB15B, ANO4, AC135999.2, NEUROD1, SDC2, SMARCA1, UBE2N, KLHDC8A, HEPN1, MYMK, OCSTAMP, SMIM19, DYNLL1, MSANTD4,
LEO1, CDH10, ZIC1, STMN1, MEGF10, PAX3, POMP, COMMD10, VTA1, BLOC1S4, TAF7, MCRIP2P1, SDAD1, COL3A1, NSMCE3, UBLCP1, AC109638.1, RP11-305B6.1, DCT, MAGEB3, CHST8, ARPC5, DPPA5P1, MAP2K4, NREP,
PSMB1, PBDC1, PRDM12, SAR1A, TRIM24, PABPC5, CCL7, OC90, TMEM216, SRSF12, TNNI3, DNAJC25, SOX10, PDRG1, OR5G4P, GS1-466O4.3, UFM1, SPIN2B, RP11-96L14.8, C22orf31, RFX4, SEC31A, RP11-80H18.3, PSMA6P3, SUMO2P2

Transcription factor: OLIG3 (oligodendrocyte transcription factor 3)
